T cells, NA
Homo sapiens, singleCellBase

Subtypes: Proliferative T cells; T helper cells; Cytotoxic T cells; Exhausted T cells; Regulatory T cells (Treg); MAITcells
Papers: Landscape and Dynamics of Single Immune Cells in Hepatocellular Carcinoma | Organoid Modeling of the Tumor Immune Microenvironment | Intra-and Inter-cellular Rewiring of Human Colon during Uicerative Colitis | Measles Virus Infects and Programs MAIT Cells for Apoptosis | Cumulus provides cloud-based data analysis for large-scale single-cell and single-nucleus RNA-seq
Tissue: NA

Markers, PMID 31675496 (2):
- MKI67 (marker of proliferation Ki-67)
- CD8A (CD8 subunit alpha)

Markers, PMID 30550791 (4):
IL7R, CD3G, CD4, CD3D

Markers, PMID 31348891 (41):
- IL22 (interleukin 22)
- TRAC (T cell receptor alpha constant)
- TRGC2 (T cell receptor gamma constant 2)
- CD247 (CD247 molecule)
- ICOS (inducible T cell costimulator)
- KIR3DL2 (killer cell immunoglobulin like receptor, three Ig domains and long cytoplasmic tail 2)
- AC092580.4
- DTHD1 (death domain containing 1)
- THEMIS (thymocyte selection associated)
- IL18RAP (interleukin 18 receptor accessory protein)
- TRGC1 (T cell receptor gamma constant 1)
- GPR171 (G protein-coupled receptor 171)
- CD40LG (CD40 ligand)
- KLRB1 (killer cell lectin like receptor B1)
- CD160 (CD160 molecule)
- KLRC2 (killer cell lectin like receptor C2)
- CD6 (CD6 molecule)
- RP11-291B21.2
- CXCR6 (C-X-C motif chemokine receptor 6)
- TMIGD2 (transmembrane and immunoglobulin domain containing 2)
- CD8A (CD8 subunit alpha)
- GZMM (granzyme M)
- CD7 (CD7 molecule)
- UBASH3A (ubiquitin associated and SH3 domain containing A)
- IL26 (interleukin 26)
- CA10 (carbonic anhydrase 10 (inactive))
- CPA5 (carboxypeptidase A5)
- CD3D (CD3 delta subunit of T-cell receptor complex)
- FASLG (Fas ligand)
- CD3E (CD3 epsilon subunit of T-cell receptor complex)
- CD96 (CD96 molecule)
- SIRPG (signal regulatory protein gamma)
- TRBC2 (T cell receptor beta constant 2)
- CD2 (CD2 molecule)
- TRAV4 (T cell receptor alpha variable 4)
- RGL4 (ral guanine nucleotide dissociation stimulator like 4)
- LCK (LCK proto-oncogene, Src family tyrosine kinase)
- LINC00402 (long independently transcribed non-coding RNA 402)
- CHRM3-AS2 (CHRM3 antisense RNA 2)
- CD3G (CD3 gamma subunit of T-cell receptor complex)
- TIGIT (T cell immunoreceptor with Ig and ITIM domains)

Markers, PMID 30550791 (4):
- CD3D (CD3 delta subunit of T-cell receptor complex)
- CD3G (CD3 gamma subunit of T-cell receptor complex)
- CD8A (CD8 subunit alpha)
- CD8B (CD8 subunit beta)

Markers, PMID 30550791 (3):
HAVCR2, LAG3, PDCD1

Markers, PMID 30550791 (4):
- TIGIT (T cell immunoreceptor with Ig and ITIM domains)
- IL2RA (interleukin 2 receptor subunit alpha)
- FOXP3 (forkhead box P3)
- HAVCR2 (hepatitis A virus cellular receptor 2)

Markers, PMID 31348891 (40):
AC017002.1 ANKS1B ARHGDIB B2M BATF CD28 CD3D CD70 CDKL2 CPA5 CTLA4 DTHD1 FOXP3 HACD1 IL10 IL2RA IL32 LAIR2 LINC02694 LTA LTB RGS1 RGS6 RP11-265P11.2 RP11-316P17.2
RPL10 RPL13A RPL21 RPL41 RPLP1 RPS18 RPS27 SPOCK2 SRGN TBC1D4 TIGIT TNFRSF9 TRAC TRBC2 ZBTB32

Markers, PMID 31675496 (4):
CD4, CD8A, FOXP3, PDCD1

Markers, PMID 32623457 (5):
- DPP4 (dipeptidyl peptidase 4)
- NCR3 (natural cytotoxicity triggering receptor 3)
- RORC (RAR related orphan receptor C)
- SLC4A10 (solute carrier family 4 member 10)
- ZBTB16 (zinc finger and BTB domain containing 16)

Markers, PMID 32719530 (3):
CD4 CD3E CD3D

Markers, PMID 33151294 (1):
CD3D
